Organism: Homo sapiens
Source: Harmonizome dataset WikiPathways Pathways 2024
Set type: pathway
Association: protein-pathway associations from curated pathways
Measurement: association by literature curation

Genes (8):
CHUK, IKBKB, IKBKG, NFKB1, NFKBIA, NFKBIE, REL, RELA

Gene set: Canonical NF kB pathway
Link: https://www.wikipathways.org/pathways/WP4562.html
